phototransduction, UV (GO:0007604)
Mus musculus, miEAA, GO Annotations indirect mature

microRNAs (4):
- mmu-miR-335-3p
- mmu-miR-693-3p
- mmu-miR-186-5p
- mmu-miR-208a-5p
